Organism: Homo sapiens
Source: miEAA, miRPathDB GO Molecular function mature

microRNAs (6):
- hsa-miR-326
- hsa-miR-222-3p
- hsa-miR-744-5p
- hsa-miR-605-5p
- hsa-miR-1307-3p
- hsa-miR-221-3p

microRNA set: structural constituent of postsynaptic actin cytoskeleton
